Organism: Homo sapiens
Source: Enrichr library DisGeNET
Set type: genes associated with a disease
Resource: https://www.disgenet.org

Genes (21):
- FTHL17 (ferritin heavy chain like 17)
- GATA4 (GATA binding protein 4)
- CD99 (CD99 molecule (Xg blood group))
- NR5A1 (nuclear receptor subfamily 5 group A member 1)
- FOXL2 (forkhead box L2)
- NR0B1 (nuclear receptor subfamily 0 group B member 1)
- ZFY (zinc finger protein Y-linked)
- AR (androgen receptor)
- STS (steroid sulfatase)
- SRY (sex determining region Y)
- SOX3 (SRY-box transcription factor 3)
- AMH (anti-Mullerian hormone)
- PRKY (protein kinase Y-linked (pseudogene))
- UBL4A (ubiquitin like 4A)
- XIST (X inactive specific transcript)
- SOX9 (SRY-box transcription factor 9)
- RSPO4 (R-spondin 4)
- PRKX (protein kinase cAMP-dependent X-linked catalytic subunit)
- RSPO1 (R-spondin 1)
- GJB2 (gap junction protein beta 2)
- KLKB1 (kallikrein B1)

Gene list: XX males
